Organism: Homo sapiens
Source: Harmonizome dataset Pathway Commons Protein-Protein Interactions
Set type: interacting protein
Association: protein-protein associations from low-throughput or high-throughput protein-protein interaction data
Measurement: association by data aggregation

Genes (1):
NRF1

Gene list: IL4I1
interleukin 4 induced 1. This gene encodes a protein with limited similarity to L-amino acid oxidase which contains the conserved amino acids thought to be involved in catalysis and binding of flavin adenine dinucleotide (FAD) cofactor. The expression of this gene can be induced by interleukin 4 in B cells, however, expression of transcripts containing the first two exons of the upstream gene is found in other cell types. Multiple transcript variants encoding different isoforms have been found for this gene. [provided by RefSeq, Apr 2012] (NCBI Entrez Gene Database, 259307)
Link: http://www.ncbi.nlm.nih.gov/gene/259307
